Disease: chromosome 3q29 microdeletion syndrome
Species: Caenorhabditis elegans
Database: Alliance of Genome Resources disease annotations
Description: A chromosomal deletion syndrome that has material basis in deletion of the chromosome 3q29 region.
Identifier: DOID:0060419
Synonyms: 3q29 recurrent deletion; 3q subtelomere deletion syndrome; 3qter deletion; microdeletion 3q29 syndrome
Parent terms: is a chromosomal deletion syndrome; is a intellectual disability; is a Developmental Disabilities
Evidence codes: IEA electronic annotation

Associated genes (10):
- dhs-16 (3beta-hydroxysteroid dehydrogenase dhs-16): implicated via orthology, IEA based on CG8888 (Dme)
- dhs-2 (17-beta-hydroxysteroid dehydrogenase type 6): implicated via orthology, IEA based on CG8888 (Dme)
- dhs-20 (Retinol dehydrogenase 7): implicated via orthology, IEA based on CG8888 (Dme)
- dlg-1 (Disks large homolog 1): implicated via orthology, IEA based on dlg1 (Dme)
- drd-5 (dietary restriction down regulated): implicated via orthology, IEA based on CG8888 (Dme)
- fsn-1 (F-box/SPRY domain-containing protein 1): implicated via orthology, IEA based on Fsn (Dme)
- ncbp-2 (Nuclear cap-binding protein subunit 2): implicated via orthology, IEA based on Cbp20 (Dme)
- osta-1 (Organic solute transporter alpha-like protein 1): implicated via orthology, IEA based on CG6836 (Dme)
- osta-2 (Organic solute transporter alpha-like protein 2): implicated via orthology, IEA based on CG6836 (Dme)
- osta-3 (Organic solute transporter alpha-like protein 3): implicated via orthology, IEA based on CG6836 (Dme)
